# FARNESYL

Organism: Homo sapiens
Source: Harmonizome dataset DrugBank Drug Targets
Set type: drug
Association: protein-drug associations by manual literature curation
Measurement: association by literature curation

Genes (9):
CHM FNTA FNTB GNB1 GNGT1 KRAS PDC RABGGTA RABGGTB

Link: http://www.drugbank.ca/drugs/DB07752
